Organism: Saccharomyces cerevisiae S288C
Source: Saccharomyces Genome Database phenotype annotations

Genes whose perturbation gives this phenotype (206):
- ABD1: reduction of function, competitive growth, minimal medium, Relative fitness score: 1.000 PMID:18622397
- ADE8 (phosphoribosylglycinamide formyltransferase): null, competitive growth, minimal medium, Relative fitness score: 1 PMID:18622397
- ADH2 (alcohol dehydrogenase ADH2): null, competitive growth, minimal medium, Relative fitness score: 1 PMID:18622397
- AHT1: null, competitive growth, minimal medium, Relative fitness score: 1 PMID:18622397
- AIM20: null, competitive growth, minimal medium, Relative fitness score: 1 PMID:18622397
- ALD2: null, competitive growth, minimal medium, Relative fitness score: 1 PMID:18622397
- AMD2: null, competitive growth, minimal medium, Relative fitness score: 1 PMID:18622397
- APE2 (metallo-aminopeptidase): null, competitive growth, minimal medium, Relative fitness score: 1 PMID:18622397
- APE4: null, competitive growth, minimal medium, Relative fitness score: 1 PMID:18622397
- APN2: null, competitive growth, minimal medium, Relative fitness score: 1 PMID:18622397
- ARK1: null, competitive growth, minimal medium, Relative fitness score: 1 PMID:18622397
- ATF1: null, competitive growth, minimal medium, Relative fitness score: 1 PMID:18622397
- ATG12: null, competitive growth, minimal medium, Relative fitness score: 1 PMID:18622397
- ATG19: null, competitive growth, minimal medium, Relative fitness score: 1 PMID:18622397
- ATG32: null, competitive growth, minimal medium, Relative fitness score: 1 PMID:18622397
- AVT4: null, competitive growth, minimal medium, Relative fitness score: 1 PMID:18622397
- BDP1 (transcription factor TFIIIB subunit BDP1): reduction of function, competitive growth, minimal medium, Relative fitness score: 1.000 PMID:18622397
- BOR1: null, competitive growth, minimal medium, Relative fitness score: 1 PMID:18622397
- BRF1 (transcription factor TFIIIB subunit BRF1): reduction of function, competitive growth, minimal medium, Relative fitness score: 1.000 PMID:18622397
- BUD9: null, competitive growth, minimal medium, Relative fitness score: 1 PMID:18622397
- CAT8: null, competitive growth, minimal medium, Relative fitness score: 1 PMID:18622397
- CBF2 (Cbf2p): reduction of function, competitive growth, minimal medium, Relative fitness score: 1.000 PMID:18622397
- CCA1: reduction of function, competitive growth, minimal medium, Relative fitness score: 1.000 PMID:18622397
- CLB6: null, competitive growth, minimal medium, Relative fitness score: 1 PMID:18622397
- CLU1: null, competitive growth, minimal medium, Relative fitness score: 1 PMID:18622397
- CMC1: null, competitive growth, minimal medium, Relative fitness score: 1 PMID:18622397
- COS6: null, competitive growth, minimal medium, Relative fitness score: 1 PMID:18622397
- CPD1: null, competitive growth, minimal medium, Relative fitness score: 1 PMID:18622397
- CSE4 (centromeric DNA-binding histone H3-like protein CSE4): reduction of function, competitive growth, minimal medium, Relative fitness score: 1.000 PMID:18622397
- CWC2 (active spliceosome conformation promoter CWC2): reduction of function, competitive growth, minimal medium, Relative fitness score: 1.000 PMID:18622397
- DAN1 (Dan1p): null, classical genetics PMID:9224891
- DBP10: reduction of function, competitive growth, minimal medium, Relative fitness score: 1.000 PMID:18622397
- DGR2: null, competitive growth, minimal medium, Relative fitness score: 1 PMID:18622397
- DIN7 (exodeoxyribonuclease DIN7): null, competitive growth, minimal medium, Relative fitness score: 1 PMID:18622397
- DIP2: reduction of function, competitive growth, minimal medium, Relative fitness score: 1.000 PMID:18622397
- ECL1: null, competitive growth, minimal medium, Relative fitness score: 1 PMID:18622397
- FCP1: reduction of function, competitive growth, minimal medium, Relative fitness score: 1.000 PMID:18622397
- FHL1: reduction of function, competitive growth, minimal medium, Relative fitness score: 1.000 PMID:18622397
- FHN1: null, competitive growth, minimal medium, Relative fitness score: 1 PMID:18622397
- FKH1: null, competitive growth, minimal medium, Relative fitness score: 1 PMID:18622397
- FMP16: null, competitive growth, minimal medium, Relative fitness score: 1 PMID:18622397
- FMP25: null, competitive growth, minimal medium, Relative fitness score: 1 PMID:18622397
- FPR2 (peptidylprolyl isomerase family protein FPR2): null, competitive growth, minimal medium, Relative fitness score: 1 PMID:18622397
- FPR4: null, competitive growth, minimal medium, Relative fitness score: 1 PMID:18622397
- FRQ1: reduction of function, competitive growth, minimal medium, Relative fitness score: 1.000 PMID:18622397
- GDB1: null, competitive growth, minimal medium, Relative fitness score: 1 PMID:18622397
- GIP4 (protein phosphatase regulator GIP4): null, competitive growth, minimal medium, Relative fitness score: 1 PMID:18622397
- GLN4 (glutamine--tRNA ligase): reduction of function, competitive growth, minimal medium, Relative fitness score: 1.000 PMID:18622397
- GPI8: reduction of function, competitive growth, minimal medium, Relative fitness score: 1.000 PMID:18622397
- GPN2: reduction of function, competitive growth, minimal medium, Relative fitness score: 1.000 PMID:18622397
- HAL1: null, competitive growth, minimal medium, Relative fitness score: 1 PMID:18622397
- HEL2: null, competitive growth, minimal medium, Relative fitness score: 1 PMID:18622397
- HFD1: null, competitive growth, minimal medium, Relative fitness score: 1 PMID:18622397
- HFM1: null, competitive growth, minimal medium, Relative fitness score: 1 PMID:18622397
- HIM1: null, competitive growth, minimal medium, Relative fitness score: 1 PMID:18622397
- HSP12 (lipid-binding protein HSP12): null, competitive growth, minimal medium, Relative fitness score: 1 PMID:18622397
- HTA2: null, competitive growth, minimal medium, Relative fitness score: 1 PMID:18622397
- HUA1: null, competitive growth, minimal medium, Relative fitness score: 1 PMID:18622397
- IAH1: null, competitive growth, minimal medium, Relative fitness score: 1 PMID:18622397
- IDP3: null, competitive growth, minimal medium, Relative fitness score: 1 PMID:18622397
- IKS1: null, competitive growth, minimal medium, Relative fitness score: 1 PMID:18622397
- INM2 (inositol monophosphate 1-phosphatase INM2): null, competitive growth, minimal medium, Relative fitness score: 1 PMID:18622397
- IRC18: null, competitive growth, minimal medium, Relative fitness score: 1 PMID:18622397
- ITR2 (myo-inositol transporter ITR2): null, competitive growth, minimal medium, Relative fitness score: 1 PMID:18622397
- KSP1: null, competitive growth, minimal medium, Relative fitness score: 1 PMID:18622397
- KTR6: null, competitive growth, minimal medium, Relative fitness score: 1 PMID:18622397
- LAM4: null, competitive growth, minimal medium, Relative fitness score: 1 PMID:18622397
- LSB6: null, competitive growth, minimal medium, Relative fitness score: 1 PMID:18622397
- LTE1: null, competitive growth, minimal medium, Relative fitness score: 1 PMID:18622397
- LYP1: null, competitive growth, minimal medium, Relative fitness score: 1 PMID:18622397
- MAK21: reduction of function, competitive growth, minimal medium, Relative fitness score: 1.000 PMID:18622397
- MAL32: null, competitive growth, minimal medium, Relative fitness score: 1 PMID:18622397
- MAN2: null, competitive growth, minimal medium, Relative fitness score: 1 PMID:18622397
- MCR1: null, competitive growth, minimal medium, Relative fitness score: 1 PMID:18622397
- MDL1: null, competitive growth, minimal medium, Relative fitness score: 1 PMID:18622397
- MEK1: null, competitive growth, minimal medium, Relative fitness score: 1 PMID:18622397
- MIC26 (Mic26p): null, competitive growth, minimal medium, Relative fitness score: 1 PMID:18622397
- MIX23: null, competitive growth, minimal medium, Relative fitness score: 1 PMID:18622397
- MIY3: null, competitive growth, minimal medium, Relative fitness score: 1 PMID:18622397
- MPC2: null, competitive growth, minimal medium, Relative fitness score: 1 PMID:18622397
- MRD1 (RNA-binding ribosome biosynthesis protein MRD1): reduction of function, competitive growth, minimal medium, Relative fitness score: 1.000 PMID:18622397
- MRK1: null, competitive growth, minimal medium, Relative fitness score: 1 PMID:18622397
- MRS2: null, competitive growth, minimal medium, Relative fitness score: 1 PMID:18622397
- MRX3: null, competitive growth, minimal medium, Relative fitness score: 1 PMID:18622397
- MSG5: null, competitive growth, minimal medium, Relative fitness score: 1 PMID:18622397
- MSH4: null, competitive growth, minimal medium, Relative fitness score: 1 PMID:18622397
- MST27: null, competitive growth, minimal medium, Relative fitness score: 1 PMID:18622397
- MTL1: null, competitive growth, minimal medium, Relative fitness score: 1 PMID:18622397
- NIT2 (deaminated glutathione amidase): null, competitive growth, minimal medium, Relative fitness score: 1 PMID:18622397
- NOP19: reduction of function, competitive growth, minimal medium, Relative fitness score: 1.000 PMID:18622397
- NQM1: null, competitive growth, minimal medium, Relative fitness score: 1 PMID:18622397
- PAD1: null, competitive growth, minimal medium, Relative fitness score: 1 PMID:18622397
- PAL2: null, competitive growth, minimal medium, Relative fitness score: 1 PMID:18622397
- PBN1: reduction of function, competitive growth, minimal medium, Relative fitness score: 1.000 PMID:18622397
- PCT1: null, competitive growth, minimal medium, Relative fitness score: 1 PMID:18622397
- PDR16: null, competitive growth, minimal medium, Relative fitness score: 1 PMID:18622397
- PGK1: reduction of function, competitive growth, minimal medium, Relative fitness score: 1.000 PMID:18622397
- PHD1: null, competitive growth, minimal medium, Relative fitness score: 1 PMID:18622397
- PIK1: reduction of function, competitive growth, minimal medium, Relative fitness score: 1.000 PMID:18622397
- PMT7: null, competitive growth, minimal medium, Relative fitness score: 1 PMID:18622397
- PNP1: null, competitive growth, minimal medium, Relative fitness score: 1 PMID:18622397
- POL12 (DNA-directed DNA polymerase alpha subunit POL12): reduction of function, competitive growth, minimal medium, Relative fitness score: 1.000 PMID:18622397
- POL3: reduction of function, competitive growth, minimal medium, Relative fitness score: 1.000 PMID:18622397
- POL5: reduction of function, competitive growth, minimal medium, Relative fitness score: 1.000 PMID:18622397
- POM33: null, competitive growth, minimal medium, Relative fitness score: 1 PMID:18622397
- PPN2: null, competitive growth, minimal medium, Relative fitness score: 1 PMID:18622397
- PPS1: null, competitive growth, minimal medium, Relative fitness score: 1 PMID:18622397
- PRM7: null, competitive growth, minimal medium, Relative fitness score: 1 PMID:18622397
- PRP11: reduction of function, competitive growth, minimal medium, Relative fitness score: 1.000 PMID:18622397
- PRP9: reduction of function, competitive growth, minimal medium, Relative fitness score: 1.000 PMID:18622397
- PRR1: null, competitive growth, minimal medium, Relative fitness score: 1 PMID:18622397
- PRT1: reduction of function, competitive growth, minimal medium, Relative fitness score: 1.000 PMID:18622397
- PTC5: null, competitive growth, minimal medium, Relative fitness score: 1 PMID:18622397
- PUS9: null, competitive growth, minimal medium, Relative fitness score: 1 PMID:18622397
- PWP2: reduction of function, competitive growth, minimal medium, Relative fitness score: 1.000 PMID:18622397
- PYC1 (pyruvate carboxylase 1): null, competitive growth, minimal medium, Relative fitness score: 1 PMID:18622397
- PZF1: reduction of function, competitive growth, minimal medium, Relative fitness score: 1.000 PMID:18622397
- RAD28: null, competitive growth, minimal medium, Relative fitness score: 1 PMID:18622397
- RDL1: null, competitive growth, minimal medium, Relative fitness score: 1 PMID:18622397
- REX3: null, competitive growth, minimal medium, Relative fitness score: 1 PMID:18622397
- RIM4: null, competitive growth, minimal medium, Relative fitness score: 1 PMID:18622397
- RPP1: reduction of function, competitive growth, minimal medium, Relative fitness score: 1.000 PMID:18622397
- RRT6: null, competitive growth, minimal medium, Relative fitness score: 1 PMID:18622397
- RSA4: reduction of function, competitive growth, minimal medium, Relative fitness score: 1.000 PMID:18622397
- RTA1: null, competitive growth, minimal medium, Relative fitness score: 1 PMID:18622397
- RTC3: null, competitive growth, minimal medium, Relative fitness score: 1 PMID:18622397
- RVB1: reduction of function, competitive growth, minimal medium, Relative fitness score: 1.000 PMID:18622397
- SAM50: reduction of function, competitive growth, minimal medium, Relative fitness score: 1.000 PMID:18622397
- SBH2: null, competitive growth, minimal medium, Relative fitness score: 1 PMID:18622397
- SCM4 (Scm4p): null, competitive growth, minimal medium, Relative fitness score: 1 PMID:18622397
- SCY1: null, competitive growth, minimal medium, Relative fitness score: 1 PMID:18622397
- SDA1: reduction of function, competitive growth, minimal medium, Relative fitness score: 1.000 PMID:18622397
- SDH1: null, competitive growth, minimal medium, Relative fitness score: 1 PMID:18622397
- SDH9: null, competitive growth, minimal medium, Relative fitness score: 1 PMID:18622397
- SEC27: reduction of function, competitive growth, minimal medium, Relative fitness score: 1.000 PMID:18622397
- SEC6: reduction of function, competitive growth, minimal medium, Relative fitness score: 1.000 PMID:18622397
- SEN1: reduction of function, competitive growth, minimal medium, Relative fitness score: 1.000 PMID:18622397
- SER3: null, competitive growth, minimal medium, Relative fitness score: 1 PMID:18622397
- SER33 (phosphoglycerate dehydrogenase SER33): null, competitive growth, minimal medium, Relative fitness score: 1 PMID:18622397
- SIP4: null, competitive growth, minimal medium, Relative fitness score: 1 PMID:18622397
- SIT1: null, competitive growth, minimal medium, Relative fitness score: 1 PMID:18622397
- SND2: null, competitive growth, minimal medium, Relative fitness score: 1 PMID:18622397
- SPC110: reduction of function, competitive growth, minimal medium, Relative fitness score: 1.000 PMID:18622397
- SPO14: null, competitive growth, minimal medium, Relative fitness score: 1 PMID:18622397
- SPP381: reduction of function, competitive growth, minimal medium, Relative fitness score: 1.000 PMID:18622397
- SPR28: null, competitive growth, minimal medium, Relative fitness score: 1 PMID:18622397
- SPS22: null, competitive growth, minimal medium, Relative fitness score: 1 PMID:18622397
- SSA3: null, competitive growth, minimal medium, Relative fitness score: 1 PMID:18622397
- STB6: null, competitive growth, minimal medium, Relative fitness score: 1 PMID:18622397
- STP4: null, competitive growth, minimal medium, Relative fitness score: 1 PMID:18622397
- SUA5: reduction of function, competitive growth, minimal medium, Relative fitness score: 1.000 PMID:18622397
- SUP35: reduction of function, competitive growth, minimal medium, Relative fitness score: 1.000 PMID:18622397
- SVF1: null, competitive growth, minimal medium, Relative fitness score: 1 PMID:18622397
- TAF7: reduction of function, competitive growth, minimal medium, Relative fitness score: 1.000 PMID:18622397
- TAF8: reduction of function, competitive growth, minimal medium, Relative fitness score: 1.000 PMID:18622397
- TAH11: reduction of function, competitive growth, minimal medium, Relative fitness score: 1.000 PMID:18622397
- TIM22: reduction of function, competitive growth, minimal medium, Relative fitness score: 1.000 PMID:18622397
- TOS7: null, competitive growth, minimal medium, Relative fitness score: 1 PMID:18622397
- TPO2: null, competitive growth, minimal medium, Relative fitness score: 1 PMID:18622397
- UBX6: null, competitive growth, minimal medium, Relative fitness score: 1 PMID:18622397
- UFD1: reduction of function, competitive growth, minimal medium, Relative fitness score: 1.000 PMID:18622397
- USO1: reduction of function, competitive growth, minimal medium, Relative fitness score: 1.000 PMID:18622397
- UTP4: reduction of function, competitive growth, minimal medium, Relative fitness score: 1.000 PMID:18622397
- VBA2 (Vba2p): null, competitive growth, minimal medium, Relative fitness score: 1 PMID:18622397
- XDJ1 (Xdj1p): null, competitive growth, minimal medium, Relative fitness score: 1 PMID:18622397
- YAL066W: null, competitive growth, minimal medium, Relative fitness score: 1 PMID:18622397
- YBR032W: null, competitive growth, minimal medium, Relative fitness score: 1 PMID:18622397
- YCR099C: null, competitive growth, minimal medium, Relative fitness score: 1 PMID:18622397
- YDL062W: null, competitive growth, minimal medium, Relative fitness score: 1 PMID:18622397
- YDR131C: null, competitive growth, minimal medium, Relative fitness score: 1 PMID:18622397
- YDR476C: null, competitive growth, minimal medium, Relative fitness score: 1 PMID:18622397
- YDR541C: null, competitive growth, minimal medium, Relative fitness score: 1 PMID:18622397
- YEF1: null, competitive growth, minimal medium, Relative fitness score: 1 PMID:18622397
- YFL032W: null, competitive growth, minimal medium, Relative fitness score: 1 PMID:18622397
- YFR054C: null, competitive growth, minimal medium, Relative fitness score: 1 PMID:18622397
- YGL108C: null, competitive growth, minimal medium, Relative fitness score: 1 PMID:18622397
- YGR122W: null, competitive growth, minimal medium, Relative fitness score: 1 PMID:18622397
- YGR126W: null, competitive growth, minimal medium, Relative fitness score: 1 PMID:18622397
- YGR201C: null, competitive growth, minimal medium, Relative fitness score: 1 PMID:18622397
- YGR291C: null, competitive growth, minimal medium, Relative fitness score: 1 PMID:18622397
- YHL037C: null, competitive growth, minimal medium, Relative fitness score: 1 PMID:18622397
- YHR049C-A: null, competitive growth, minimal medium, Relative fitness score: 1 PMID:18622397
- YIL032C: null, competitive growth, minimal medium, Relative fitness score: 1 PMID:18622397
- YIP5: null, competitive growth, minimal medium, Relative fitness score: 1 PMID:18622397
- YIR043C: null, competitive growth, minimal medium, Relative fitness score: 1 PMID:18622397
- YJL119C: null, competitive growth, minimal medium, Relative fitness score: 1 PMID:18622397
- YLL020C: null, competitive growth, minimal medium, Relative fitness score: 1 PMID:18622397
- YMR253C: null, competitive growth, minimal medium, Relative fitness score: 1 PMID:18622397
- YMR262W: null, competitive growth, minimal medium, Relative fitness score: 1 PMID:18622397
- YMR265C: null, competitive growth, minimal medium, Relative fitness score: 1 PMID:18622397
- YNL011C: null, competitive growth, minimal medium, Relative fitness score: 1 PMID:18622397
- YNL319W: null, competitive growth, minimal medium, Relative fitness score: 1 PMID:18622397
- YOL035C: null, competitive growth, minimal medium, Relative fitness score: 1 PMID:18622397
- YOL057W: null, competitive growth, minimal medium, Relative fitness score: 1 PMID:18622397
- YOL099C: null, competitive growth, minimal medium, Relative fitness score: 1 PMID:18622397
- YOR111W: null, competitive growth, minimal medium, Relative fitness score: 1 PMID:18622397
- YOR131C: null, competitive growth, minimal medium, Relative fitness score: 1 PMID:18622397
- YOR289W: null, competitive growth, minimal medium, Relative fitness score: 1 PMID:18622397
- YPC1: null, competitive growth, minimal medium, Relative fitness score: 1 PMID:18622397
- YPR015C: null, competitive growth, minimal medium, Relative fitness score: 1 PMID:18622397
- YPR077C: null, competitive growth, minimal medium, Relative fitness score: 1 PMID:18622397
- YPT53 (Rab family GTPase YPT53): null, competitive growth, minimal medium, Relative fitness score: 1 PMID:18622397
- YSP3: null, competitive growth, minimal medium, Relative fitness score: 1 PMID:18622397
- YSY6: null, competitive growth, minimal medium, Relative fitness score: 1 PMID:18622397
- YVC1: null, competitive growth, minimal medium, Relative fitness score: 1 PMID:18622397
- ZIP1 (Zip1p): null, competitive growth, minimal medium, Relative fitness score: 1 PMID:18622397

Phenotype: competitive fitness: normal
The ability of a mutant strain to grow or survive under conditions of direct competition with wild type or other mutants.
